autosomal dominant epilepsy with auditory features
Homo sapiens, GenCC gene-disease validity submissions

Identifier: MONDO:0010898

Genes (3):
- LGI1 (leucine rich glioma inactivated 1): definitive (autosomal dominant, ClinGen) PMID:11810107 PMID:11978770; supportive (autosomal dominant, Orphanet) PMID:12601709 PMID:20301709; strong (autosomal dominant, PanelApp Australia) PMID:12205652 PMID:15079010
- MICAL1 (microtubule associated monooxygenase, calponin and LIM domain containing 1): moderate (autosomal dominant, PanelApp Australia) PMID:21638339 PMID:29394500; supportive (autosomal dominant, Orphanet) PMID:29394500
- RELN (reelin): supportive (autosomal dominant, Orphanet) PMID:26046367
